microRNA set: UBXN6
Species: Homo sapiens
Database: miEAA, NPInter precursor

microRNAs (2):
- hsa-mir-150
- hsa-mir-107
